Transcription factor: TFCP2L1 (transcription factor CP2 like 1)
Species: Homo sapiens
Database: ChEA3 tissue library, circulatory
Content: genes co-expressed with the factor in samples of this tissue

Co-expressed genes (300):
ESRP1, AC007325.2, SLPI, EPCAM, NEBL, LRRK2, CYP4Z1, GPRIN2, CACNA2D2, CXCL17, CYP4Z2P, ITGB6, ALOX15B, CYP4B1, CLDN18, CGN, RTKN2, CDS1, SLC34A2, CPB2, SCEL, ABCC8, CEACAM6, SFTPB, AQP4,
ADGRV1, CYP4A11, SFTA3, SFTPA1, SFTPA2, SFTPC, SDR16C5, C1orf116, NKX2-1, AGR3, ATP13A4, RP13-213K19.1, ROS1, DUOXA1, AGR2, WIF1, NAPSA, CAPN8, PAICSP7, SFTPD, LGI3, MSLN, RBMY1KP, DMBT1, DUOX1,
PGC, C4BPA, SFTA2, PIGR, CFTR, FOLR1, RP11-697E23.1, PLCH1, CYP2B7P, TMEM125, MYO5B, PLA2G4F, GRHL2, SLCO4C1, CRYGFP, FGG, AC000111.4, KRT4, FCN3, CTSH, AGTR2, RP1, MS4A15, RASGRF1, WIPF2,
SHANK2, PRR15L, OTULINL, AGER, AC084290.2, BCAS2P3, CAPN13, CLDN4, CCNB1IP1P3, MYL1, NDNF, DNAJC19P4, CHCHD2P5, IGHJ1, PKHD1L1, ACADL, IGHV3-76, CIMIP1, ZNF385B, AC062022.1, UPK3B, TMPRSS2, ESRP2, RP11-768G7.1, RP11-639F1.3,
NKD1, C3orf36, LRP2, HPGD, SCN1A, NPNT, CTSE, LLGL2, CHIA, OR4G3P, MACROD2, CACNG4, DUOX2, FMO5, CDKL2, RP11-287F9.1, RAB11FIP1, MAP7, CDH1, SLC6A14, LAMP3, RAP1GAP, FAM184A, P2RY1, MYO7B,
CPM, GGTLC1, PRX, OR10C1, RP11-810H18.1, RP11-87N24.1, RPS24P14, VN1R71P, PTPN3, MTND6P8, LRP2BP, TMEM100, ESYT3, CA4, NOSTRIN, MALRD1, ECEL1P2, RP11-472F19.1, ZIC5, MSLNL, RP11-301G23.1, MUC1, OR5P4P, HOOK1, RP1-321E8.4,
MLPH, PHKBP2, MST1L, ARHGEF38, PRKCZ, RP11-496D1.2, SCNN1B, RAMP3, LTK, OR5P1P, GPRC5D, CTD-2593A12.2, FHDC1, EMP2, IFNLR1, SLC5A8, TJP3, AC011242.5, LHFPL3, GAPDHP49, PEBP4, CES1, MFSD6, ATP2C2, CCT8P1,
TBX4, SERPINA1, MUC15, ENSAP1, RP1-321E8.5, EVPL, IGSF3, PLS1, DSC3, MUCL3, RP11-1325J9.1, RAB25, RP3-403A15.5, BEAN1, ADGRE4P, SFMBT1, DGKG, ANKRD29, PRKAB1, WWOX, LRRC31, KRT18P15, CFAP221, CYP4A44P, BAIAP2L1,
TMEM184A, SLC11A1, GPSM2, IRX2, BCAS4, ANKRD20A3P, SLCO4A1, DNAH5, RP11-611O2.6, PLEKHH2, PLEKHG4B, SCNN1A, CSF3R, TPM3P9, MACROH2A1, SLC22A31, OR4G1P, SLC6A4, AMELX, RP11-689E3.2, CALB1, RP11-303G3.6, MYH8, ATP8A1, CTSV,
MAL2, PFKFB2, WWC1, RP13-726E6.2, CPAMD8, FMN1, LAT2, LAMA3, TEC, KIAA0319, GPC4, VWA2, CCL28, ANKRD20A5P, SYTL1, USP43, RIMKLA, LSR, SYT15, ZNF33BP1, PHF21B, TP73, LRRN4, NEUROG2, ELF3,
TERT, GOLGA2P5, ACTR3B, MAGI3, ING5, UGT2B7, PAXIP1, ZIC2, NUP210, RPS6P2, PAX2, ALDH5A1, LARGE2, SPINT2, MEGF11, ENOSF1, PRSS22, PRR5-ARHGAP8, MTND4P10, NETO1, TPSG1, MNX1, GJB7, CHRM3, LRTM2,
OVCH2, MCIDAS, FREM2, BNIP3P39, IL18R1, RPS6KA1, IGF2, ZBED10P, GRIN2C, A2M, BRSK2, CFAP47, CAPSL, MAPK8IP2, ARHGEF16, HOPX, RBM11, AP1M2, SLC6A20, CYP27C1, SLC48A1, ENPP5, NMD3P1, KRT8, DGCR5
